Organism: Homo sapiens
Source: ChEA3 tissue library, lymphatic
Content: genes co-expressed with the factor in samples of this tissue

Co-expressed genes (300):
UQCRH, RPL29, RPL35, FAU, RPL12, OXLD1, RPL24, JTB, RPL37, PDAP1, RPL14, GTF3A, EIF3G, RPL36A, MRPL23, NAA10, RPS7, CCDC137, SLC25A6, NSUN5P2, TOMM6, BUD23, NAPSB, ENSA, NDUFAF8,
LAMTOR4, NUDT1, NPM3, RPL6, AKR1A1, PRKRIP1, SSNA1, TBCA, RPS17, SEC61B, YBEY, UBXN1, BTF3, PFDN5, TRIR, RPL38, POLR2J, NT5C, RPL8, RELL2, PFDN2, RPL19, RRP9, PFDN6, MAGEF1,
MRPS25, HOXC4, SURF1, TOR3A, PARL, RPL27, SEC61G, RPL36, CCDC106, SPATC1L, SNRPA, COX4I1, ERH, RPS24, SSU72, RPS19BP1, NHP2, TMEM183A, MZT2B, LSM7, GADD45GIP1, AIP, PABPN1, XTBD1, RP1-228P16.1,
SURF2, PTGES2, RP9, NPAS1, PSMB4, ATP5IF1, BBLN, MRPL21, TRMT112, PARK7, GTPBP6, ATP5MC2, SMKR1, UPF3A, RPS6, ATP5MF, NACA, UBE2G2, EDF1, BABAM1, DAP3, NDUFB5, DDX56, USF1, SARNP,
RP11-811O14.1, BAX, BRMS1, RPL18, SPMIP7, FBL, FAM50A, C16orf86, DPH7, RPL10A, ARF5, PYM1, ZNF581, SLX9, NCBP2AS2, CD40, NDUFS5, ITPA, USE1, CTPS2, MRPL24, C1QBP, ENTR1, MRPS34, DNPH1,
LSM8, ERICH2, SOD1, TIMM17B, AC012314.1, AC012314.2, AC012314.3, AC012314.4, AC012314.5, AC012314.6, REXO4, RING1, EMD, TXNL1, DDX54, RPL11, CDK11B, NDUFA1, CPSF4, VARS2, NSA2, NDUFA13, GRHPR, RPL9P29, C19orf53,
PSME3IP1, LHFPL3, LAGE3, PPP4C, NDUFA2, MRPL20, METTL26, NDUFS3, PJVK, PMPCB, HAX1, POLD2, AURKAIP1, TOMM7, CFAP68, STX10, PDCD5, HRAS, TUSC2, RPL35A, CD2BP2, SMIM20, NCF1C, EIF3K, PIN1,
QTRT1, RPS23, C11orf98, EIF3H, CCDC24, LSM2, GET4, FKBP3, SAP30BP, NDUFV1, FAM162A, CCM2, EIF3I, HSPE1, RPL36AL, NEDD8, RBBP7, ATP5ME, RPS28P7, RPS20, RBM17, NT5C3B, RP5-1056L3.3, CTSZ, MEF2B,
PPP1R7, UQCRB, ZNF428, RPL27A, TSR3, MRPL1, UXT, SPIB, COX6A1, ATP5F1E, RBMX2, BRK1, CIRBP, ERP29, MYL5, C1orf35, CHCHD1, MT-ND1, EIF5A, FPGS, SART1, YDJC, PYCR2, HMG20B, MRPL28,
MRPS26, DPP7, SRRT, TMEM203, BPNT1, RTRAF, CFAP298, ZNF580, CLECL1, AICDA, UBA52, EIF2AK1, MT-CO3, SEC11C, DRAP1, BIRC7, NEIL2, RP11-434D2.9, TRAPPC6A, IFI27L2, ABHD14B, UBL5, NOC2L, LSM4, UPK3BL1,
SPOUT1, RPL26, PRR14, RAB4B, GNG8, MRPS24, SERP1, EIF4EBP3, CD79B, TIMM8A, TXN2, UBE2E1, GGCT, ISCU, DTX3, LYSET, MRPL11, SERF2, CDK5RAP3, TIMM8B, UBE2J2, NDUFC1, NFKBIL1, SNRPF, UQCC5,
ARV1, RALY, UTP14A, SMARCB1, EIF3F, PSMD4, REX1BD, ATP6V1G1, AP002414.1, DNAJC2, RBM10, EEF1B2, BLOC1S1, COA4, MAP2K2, CPT1B, GAR1, FASTK, PMF1, RPS18, TRABD, CHMP2A, IGLJ1, SNRPC, MALSU1

Transcription factor: ZNF511 (zinc finger protein 511)
